Organism: Homo sapiens
Source: Harmonizome dataset DisGeNET Gene-Disease Associations
Set type: disease
Association: gene-disease associations curated from genetic association studies
Measurement: genetic association by data aggregation from genome-wide association and other genetic association studies

Genes (15):
IGF1, TP53, APOM, MUC2, RIPK3, CASP3, SERPINH1, REN, SERPINE1, MLH1, CDKN2A, ACTN4, MME, SMAD7, PRMT1

Gene list: Liver Dysplastic Nodule
Link: https://www.disgenet.org/browser/0/1/0/C1333964
